regulation of leukocyte migration
Rattus norvegicus, Gene Ontology annotations

Any process that modulates the frequency, rate, or extent of leukocyte migration.

Identifier: GO:0002685
Synonyms: regulation of immune cell migration; regulation of leucocyte migration
Parent terms: is a regulation of immune system process; is a regulation of cell migration
Regulates: regulates leukocyte migration
Child terms with annotated genes: negative regulation of leukocyte migration (54); positive regulation of leukocyte migration (168); regulation of leukocyte chemotaxis (134); regulation of cellular extravasation (47); regulation of mononuclear cell migration (153); regulation of neutrophil migration (51); regulation of eosinophil migration (7)
Aspect: biological process
Evidence codes: IEA electronic annotation; ISO sequence orthology; ISS sequence or structural similarity

Genes annotated directly (6):
- Anxa1 (annexin A1): involved in, ISS; ISO
- Crk (CRK proto-oncogene, adaptor protein): acts upstream of or within, ISO
- Crkl (CRK like proto-oncogene, adaptor protein): acts upstream of or within, ISO
- Cxcr3 (C-X-C motif chemokine receptor 3): involved in, IEA
- Ptpn22 (protein tyrosine phosphatase, non-receptor type 22): involved in, ISO
- Smpd3 (sphingomyelin phosphodiesterase 3): acts upstream of or within, ISO

Further genes annotated to more specific terms (244):
Ptger2, Dpp4, Il23a, Jam3, Zp3, Ednra, Zfp580, Ccr1l1, Hoxa7, Ccl2, Akirin1, Chst2, Ptafr, Csf1, Cxcl13, Tmem102, Adam17, F7, Med23, Il1r1, Ccl19, Ninj1, Mir128-2, Kitlg, Myd88,
Edn3, Ptgdr2, P2rx4, Aoc3, Fpr2, Ccl1, Ptger3, Trem2, Gpr18, Abr, Ccl27, Vegfa, Calr, Pycard, S100a14, Ccl28, Elane, Rarres2, Ccr1, Xcl1, Ptprj, Adora1, Fut9, Cxcl12, Ager,
Adora3, Pla2g7, Bdkrb1, Trpv4, Slamf1, Dock8, Il4, Il12a, Thbs4, P2ry12, Nckap1l, Cd200r1, Apod, Edn2, Tnfrsf14, Nod2, Ptk2b, Lgals3, Wasl, C5ar1, Mdk, Il34, Oxsr1, Ccr2, Aif1,
Cd99, Ascl2, Cxcr2, Ccl25, Ccn3, Pdgfd, Cd99l2, Bst1, Lbp, C1qbp, Gdf15, Plvap, Edn1, Ripor2, Tacr1, Il27ra, Slit2, F2rl1, C5ar2, Trem1, Cxcl10, Madcam1, St3gal4, Cx3cr1, Ppbp,
Stk10, Mcu, Mapk3, Creb3, Stap1, Dusp1, Myo1f, Ccl4, Spn, Spi1, Ccl3, Mapk1, Icam1, Chst4, Cd47, Klre1, Vegfc, Gp1ba, Ripk3, Thbs1, Adam8, Klrk1, Il33, Il1b, Plcb1,
Dsg4, Cd200, Serpine1, Selenok, Rhoa, Csf1r, Tnfrsf18, Cx3cl1, Mir128-1, Ano6, Ecm1, Defb43, Rac1, Fut4, Swap70, Lgmn, Adtrp, Fadd, C3ar1, Sele, Gcsam, Camk1d, Ptn, Ccl12, App,
Nedd9, Cd81, Lyn, Msn, Gpsm3, Rac2, Il1a, Slamf8, Ccl5, Mmp9, Gcnt1, Ptger4, Dnm1l, Vegfd, Ccl7, Spnl1, Mif, Wnt5a, Tlr2, Tnfsf18, Capn1, Itga2b, Cd69, Mmp14, Itga2,
Tnfsf14, Perp, Vegfb, Selp, Adam10, Slc8b1, Cd300a, Abl2, Ccr6, Cd9, Thy1, Akt1, Ccl24, Tp53, Lrch1, Tgfb1, Defb25, Cmklr1, Spns2, Bcr, Cxcl17, Dapk2, Rtn4, P4hb, Cd74,
Tirap, Jam2, Ada, Cyp19a1, Hmgb1, Ptk2, Rin3, Grem1, Itgb3, Lgals5, Ifnb1, Rabgef1, Lyve1, Mst1, Dysf, Mia3, Nbl1, Wnk1, Cxcl14, Pecam1, Abl1, Aire, Pawr, Emilin1, Ccl21,
Fut7, Padi2, Gpr15lg, Gas6, Mir146a, Itga4, Stk39, Mpp1, Mtus1, Sell, Ccr7, Tnfaip6, Ddt, Spnl2, Mospd2, C5, Pgf, Mstn, Ccl20
